Set: noxo1
Species: Homo sapiens
Database: Harmonizome dataset GeneRIF Biological Term Annotations
Description: NADPH oxidase organizer 1. This gene encodes an NADPH oxidase (NOX) organizer, which positively regulates NOX1 and NOX3. The protein contains a PX domain and two SH3 domains. Alternatively spliced transcript variants encoding multiple isoforms have been observed for this gene. [provided by RefSeq, Jun 2012] (NCBI Entrez Gene Database, 124056)
Set type: biological term
Association: gene-biological term associations from literature-supported statements describing functions of genes
Measurement: association by literature curation

Genes (11):
ARHGEF7, CYBA, GNA14, NCF1C, NCF2, NOX1, NOX3, NOXA1, NOXO1, TNF, TNFRSF1A
